Organism: Homo sapiens
Source: Enrichr library lncHUB lncRNA Co-Expression
Set type: genes whose expression correlates most with the named gene across public RNA-seq samples
Resource: https://amp.pharm.mssm.edu/lnchub/

Genes (100):
- ACAP1 (ArfGAP with coiled-coil, ankyrin repeat and PH domains 1)
- ACSF3 (acyl-CoA synthetase family member 3)
- ADA (adenosine deaminase)
- AP4B1 (adaptor related protein complex 4 subunit beta 1)
- APBB1IP (amyloid beta precursor protein binding family B member 1 interacting protein)
- ARHGAP15 (Rho GTPase activating protein 15)
- ARHGAP4 (Rho GTPase activating protein 4)
- ARHGAP9 (Rho GTPase activating protein 9)
- ARL5C (ARF like GTPase 5C)
- BIN2 (bridging integrator 2)
- C11orf21 (chromosome 11 open reading frame 21)
- C17orf67 (chromosome 17 open reading frame 67)
- CARMIL2 (capping protein regulator and myosin 1 linker 2)
- CBFA2T3 (CBFA2/RUNX1 partner transcriptional co-repressor 3)
- CCR9 (C-C motif chemokine receptor 9)
- CD1A (CD1a molecule)
- CD1B (CD1b molecule)
- CD1C (CD1c molecule)
- CD1E (CD1e molecule)
- CD2 (CD2 molecule)
- CD247 (CD247 molecule)
- CD3D (CD3 delta subunit of T-cell receptor complex)
- CD3E (CD3 epsilon subunit of T-cell receptor complex)
- CD3G (CD3 gamma subunit of T-cell receptor complex)
- CD7 (CD7 molecule)
- CD8A (CD8 subunit alpha)
- CD8B (CD8 subunit beta)
- CEP128 (centrosomal protein 128)
- CERKL (CERK like autophagy regulator)
- CXorf65 (chromosome X open reading frame 65)
- DEF6 (DEF6 guanine nucleotide exchange factor)
- DNTT (DNA nucleotidylexotransferase)
- E2F2 (E2F transcription factor 2)
- FAM117A (family with sequence similarity 117 member A)
- FAM78A (family with sequence similarity 78 member A)
- FCHO1 (FCH and mu domain containing endocytic adaptor 1)
- GAB3 (GRB2 associated binding protein 3)
- GMFG (glia maturation factor gamma)
- GRAP2 (GRB2 related adaptor protein 2)
- HNRNPA1 (heterogeneous nuclear ribonucleoprotein A1)
- IKZF1 (IKAROS family zinc finger 1)
- ITGA4 (integrin subunit alpha 4)
- LAT (linker for activation of T cells)
- LCK (LCK proto-oncogene, Src family tyrosine kinase)
- LOC102724594 (U2 small nuclear RNA auxiliary factor 1 like 5)
- LTB (lymphotoxin beta)
- MTRFR (mitochondrial translation release factor in rescue)
- NFATC3 (nuclear factor of activated T cells 3)
- NFE2 (nuclear factor, erythroid 2)
- NLRC3 (NLR family CARD domain containing 3)
- OR10R2 (olfactory receptor family 10 subfamily R member 2)
- PARVG (parvin gamma)
- PDE7A (phosphodiesterase 7A)
- PITPNM2 (phosphatidylinositol transfer protein membrane associated 2)
- PPP2R3B (protein phosphatase 2 regulatory subunit B''beta)
- PRKCQ (protein kinase C theta)
- PTCRA (pre T cell antigen receptor alpha)
- PTPN2 (protein tyrosine phosphatase non-receptor type 2)
- PTPN7 (protein tyrosine phosphatase non-receptor type 7)
- PVRIG (PVR related immunoglobulin domain containing)
- QTGAL (queuosine-tRNA galactosyltransferase)
- RAB37 (RAB37, member RAS oncogene family)
- RAC2 (Rac family small GTPase 2)
- RASAL3 (RAS protein activator like 3)
- RASGRP2 (RAS guanyl releasing protein 2)
- RBMX (RNA binding motif protein X-linked)
- RCSD1 (RCSD domain containing 1)
- RNASEH2B (ribonuclease H2 subunit B)
- RNF220 (ring finger protein 220)
- S1PR4 (sphingosine-1-phosphate receptor 4)
- SASH3 (SAM and SH3 domain containing 3)
- SATB1 (SATB homeobox 1)
- SCAI (suppressor of cancer cell invasion)
- SEC31B (SEC31 homolog B, COPII component)
- SEMA4D (semaphorin 4D)
- SEPTIN1 (septin 1)
- SEPTIN6 (septin 6)
- SH2D1A (SH2 domain containing 1A)
- SIT1 (signaling threshold regulating transmembrane adaptor 1)
- SNX20 (sorting nexin 20)
- SPN (sialophorin)
- SPNS3 (SPNS lysolipid transporter 3, sphingosine-1-phosphate (putative))
- SYK (spleen associated tyrosine kinase)
- TBC1D10C (TBC1 domain family member 10C)
- TCF7 (transcription factor 7)
- TEC (tec protein tyrosine kinase)
- TESPA1 (thymocyte expressed, positive selection associated 1)
- TFDP2 (transcription factor Dp-2)
- TMC8 (transmembrane channel like 8)
- TMIGD2 (transmembrane and immunoglobulin domain containing 2)
- TRAF3IP3 (TRAF3 interacting protein 3)
- TRAT1 (T cell receptor associated transmembrane adaptor 1)
- TSPAN32 (tetraspanin 32)
- TTC24 (tetratricopeptide repeat domain 24)
- U2AF1 (U2 small nuclear RNA auxiliary factor 1)
- UBASH3A (ubiquitin associated and SH3 domain containing A)
- VAV1 (vav guanine nucleotide exchange factor 1)
- WAS (WASP actin nucleation promoting factor)
- ZAP70 (zeta chain of T cell receptor associated protein kinase 70)
- ZNRF1 (zinc and ring finger 1)

Gene list: PRKCQ-AS1
